Phenotype: abnormal bone healing
Species: Mus musculus
Database: Mouse Genome Informatics, Mammalian Phenotype annotations of single-gene genotypes
Description: defects in the restoration of integrity to bone after trauma
Identifier: MP:0002999
Parent terms: is a abnormal skeleton physiology; is a abnormal wound healing

Genes whose perturbation gives this phenotype (13):
- Bmp5 (bone morphogenetic protein 5): Bmp5<se>/Bmp5<se> PMID:7710253
- Clec11a (C-type lectin domain family 11, member a): Clec11a<em1Sjm>/Clec11a<em1Sjm> PMID:27976999
- Cnn1 (calponin 1): Cnn1<tm1Tkhi>/Cnn1<tm1Tkhi> PMID:9893025
- Col1a1 (collagen, type I, alpha 1): Col1a1<M1Jrt>/Col1a1<+> PMID:26277094
- Col9a1 (collagen, type IX, alpha 1): Col9a1<tm1Jae>/Col9a1<tm1Jae> PMID:10595929
- Gas5 (growth arrest specific 5): Gas5<em1Gpt>/Gas5<+> PMID:33006314
- Gsk3b (glycogen synthase kinase 3 beta): Gsk3b<tm1.1Atak>/Gsk3b<+> PMID:24099767
- Il6 (interleukin 6): Il6<tm1Kopf>/Il6<tm1Kopf> PMID:17921078
- Irs1 (insulin receptor substrate 1): Irs1<tm1Tka>/Irs1<tm1Tka> PMID:14736890
- Mmp13 (matrix metallopeptidase 13): Mmp13<tm1Jdar>/Mmp13<tm1Jdar> PMID:17275784
- Nos2 (nitric oxide synthase 2, inducible): Nos2<tm1Mrl>/Nos2<tm1Mrl> PMID:15894526
- Ptgs2 (prostaglandin-endoperoxide synthase 2): Ptgs2<tm1Unc>/Ptgs2<tm1Unc> PMID:12054171
- Suco (SUN domain containing ossification factor): Suco<Gt(KST050)Byg>/Suco<Gt(KST050)Byg> PMID:20440000
